# pyrimidine ribonucleoside triphosphate metabolic process

Organism: Homo sapiens
Source: Harmonizome dataset GO Biological Process Annotations
Set type: biological process
Association: gene-biological process associations from curated gene annotations
Measurement: association by literature curation

The chemical reactions and pathways involving pyrimidine ribonucleoside triphosphate, a compound consisting of a pyrimidine base linked to a ribose sugar esterified with triphosphate on the sugar. (Gene Ontology, GO_0009208)

Genes (16):
NME9, RP2, CTPS2, NME4, UCK2, NME5, NME7, UCK1, NME1, AK3, UCKL1, NME6, NME8, CTPS1, CAD, NME3

Link: http://amigo.geneontology.org/amigo/term/GO:0009208
